Organism: Homo sapiens
Source: ChEA3 tissue library, cervix
Content: genes co-expressed with the factor in samples of this tissue

Co-expressed genes (300):
SUSD3, ANP32D, RP11-680H20.1, RP11-297L17.6, ANXA2P2, KCNA1, OR52K3P, TPM3P8, NANOGP8, RP11-420K14.2, YWHAQP7, RP11-807C20.2, RP11-419L20.2, TMSB4XP2, ATP5MC1P3, NANOGP7, SIGLEC12, TTC39DP, BEND7P1, RPL34P3, GCSHP4, ELOCP22, RP13-313G19.2, ZNF733P, RP11-32P22.1,
RP11-323C15.1, RP11-489M13.1, RP11-157D18.2, USP12PX, RPS6P21, TRMT112P3, CD46P1, NDUFB4P3, EIF3LP1, RPL23AP19, KARS1P3, LRRC18, AC005189.6, TDO2, HNRNPA3P2, PRSS30P, TMEM200B, CTD-2062A1.2, CLEC4M, KLKP1, FCRL4, VN1R1, IPO7P1, KLHL8, CRNKL1,
TCERG1L, CCR3, RGS17, NECAB1, OR10V3P, MROH7-TTC4, FDPSP8, MTND5P24, RP11-299H22.3, FAM197Y3, THAP5P1, LY75, RPL23AP75, SLC66A3, CYCSP40, TMEM70, HAAO, C1orf141, ARG1, TSPAN32, RPA4, AC092569.2, KLHL2, RPSA2, TTLL2,
LRRC77P, GZF1, MACO1, AC005300.5, STIM2, EPHX4, BNIP3P1, PLCL1, AFF2, TPM3P4, ZNF772, FAM197Y7, SMAD9, RP11-445P17.5, NRG1, KCNH7, SLC12A1, SPATA31C1, PRDM8, DDX10P1, NPY6RP, ASIC4, B3GNT8, MED12L, RFX3,
LURAP1, ZNF10, KRT8P25, SLC35B3, KATNBL1, SCUBE2, WDR20, EXOC6, RPL5P27, NUDT11, ZNF25, CCDC28A, ZNF215, FLI1, RP11-128B16.5, STARD3NL, CCDC17, ARHGAP19-SLIT1, RP13-104F24.1, RP4-576H24.2, RP3-403A15.5, RPS18P6, GADD45G, PRR29, P2RX1,
EPHB1, CTBS, RP11-440K22.1, MOCS2, NRK, WBP4, WASF3, ZNF287, UBE2D1, PPBP, STX7, MTMR6, RP11-83A24.1, LHFPL6, DEFA3, NMT2, RP11-331G2.6, ZNF138, NEDD1, TMEM154, VWC2, PDLIM1P4, GPRASP1, RPS3AP41, LLNLR-285B5.1,
ARL11, ZNF260, DACH2, CHMP2B, RHOJ, FMO9P, FRMD3, EIF4EBP2, RALB, MINAR2, FBXL5, GPRASP3, ATP1A3, RPL12P37, CCM2, ZNF541, ACP7, UBXN2B, CELF2, CNGA1, CPOX, TMEM167B, ACVR1, CXCR2, SIRPA,
RPS7P15, RPSAP36, EHD3, TRPM1, OSBPL11, RP4-765C7.2, ZFP37, NIPAL1, FERRY3, C19orf12, CGRRF1, GNA13, RPS10P16, SLC2A10, MAGED1, SLC22A11, ZFP36L1, ZNF606, TMEM169, TATDN1P1, CMTM2, HMGN1P10, LGALS17A, DNAH3, DNAJA1,
UCHL1, RP11-208P4.1, APOA2, SERPINB10, TMX3, FRMD1, COQ7, DNAI7, DNAJB14, SIRPD, CNTNAP3B, CROT, GJA1, RP11-343H5.4, AOC4P, RP11-631M6.3, LAMP2, C19orf18, RPL9P18, TXLNGY, BCAP29, LAYN, PNMA6A, TMEM17, RORB,
RUBCNL, CCDC175, ARHGEF37, GABRA4, RP11-583F2.1, GPR18, RPL6P8, ZSCAN16, TMEM218, H3-3B, IL23R, PBX4, MIA, ZNF879, PPP2R5E, RP11-119H12.1, PCSK1N, DNAAF11, CCDC184, EXOC1, ZNF626, PRDM2, RP11-193E15.4, SEPTIN11, STK4,
C20orf96, PCDH20, S100Z, WDR7, EPM2A, AKT3, TMEM50A, ZNF730, DZIP1, TWSG1, UBE2D3, HMGB1P3, RPL7P11, LACC1, LIN7A, ZNF711, MAP9, RNF170, SEC23A, RNF6, VASH2, MAP4K5, PRKAR1A, TEKT2, CD200,
ZSCAN23, FAM171A1, PSMD10P2, CMTM6, CMTM3, MARCKS, ZNF853, PPP1R17, ZC4H2, ELOVL4, OOSP1, PID1, ZFHX4, PDPN, BMPR2, RNF11, UBASH3B, ZNF569, LPCAT2, CLEC12B, MSRB3, INTS6P1, CRYM, EIF5A2, RASL11B

Transcription factor: ZNF709 (zinc finger protein 709)
